GO term: melanocyte proliferation
Species: Macaca mulatta
Database: Gene Ontology annotations
Description: The multiplication or reproduction of melanocytes, resulting in the expansion of a cell population. A melanocyte is a pigment cell derived from the neural crest. It contains melanin-filled pigment granules, which give a brown to black appearance.
Identifier: GO:0097325
Parent terms: is a epithelial cell proliferation
Aspect: biological process
Evidence codes: IEA electronic annotation

Genes annotated directly: involved in, IEA (5):
CLEC12B, FAP, OR51E2, TBX2, WNT5A
